Organism: Drosophila melanogaster
Source: FlyBase phenotype annotations (phenotypic class, or the anatomical structure affected)

Genes whose perturbation gives this phenotype (3):
- aos (argos): aos<Δ7> PMID:9693145
- ems (empty spiracles): ems<3> PMID:28306063
- spi (spitz): spi<1> PMID:9693145

Further genes annotated to more specific terms (5):
Pink1, Ret, pros, l(3)01728, Gfrl

Phenotype: hypocerebral ganglion
Small ganglion of the stomatogastric nervous system. It is located between the two brain hemispheres. In the adult, it is part of the ring gland.
Identifier: FBbt:00005804
Parent terms: is a ganglion; part of stomatogastric nervous system
Child terms with annotated genes: embryonic/larval hypocerebral ganglion (5)
